Organism: Homo sapiens
Source: Human Phenotype Ontology gene annotations
Further genes annotated only to more specific terms: 992

Genes with this phenotype in their diseases (25):
- CDON (cell adhesion associated, oncogene regulated): Semilobar holoprosencephaly (ORPHA:220386, occasional); Midline interhemispheric variant of holoprosencephaly (ORPHA:93926, occasional); Lobar holoprosencephaly (ORPHA:93924, occasional); 1 more
- CHRNG (cholinergic receptor nicotinic gamma subunit): Autosomal recessive multiple pterygium syndrome (ORPHA:2990, occasional)
- COL4A5 (collagen type IV alpha 5 chain): X-linked Alport syndrome-diffuse leiomyomatosis (ORPHA:1018, very frequent)
- COL4A6 (collagen type IV alpha 6 chain): X-linked Alport syndrome-diffuse leiomyomatosis (ORPHA:1018, very frequent)
- CRIPTO (cripto, EGF-CFC family member): Semilobar holoprosencephaly (ORPHA:220386, occasional); Midline interhemispheric variant of holoprosencephaly (ORPHA:93926, occasional); Lobar holoprosencephaly (ORPHA:93924, occasional); 1 more
- DISP1 (dispatched RND transporter family member 1): Semilobar holoprosencephaly (ORPHA:220386, occasional); Midline interhemispheric variant of holoprosencephaly (ORPHA:93926, occasional); Lobar holoprosencephaly (ORPHA:93924, occasional); 1 more
- DLL1 (delta like canonical Notch ligand 1): Semilobar holoprosencephaly (ORPHA:220386, occasional); Midline interhemispheric variant of holoprosencephaly (ORPHA:93926, occasional); Lobar holoprosencephaly (ORPHA:93924, occasional); 1 more
- FGF8 (fibroblast growth factor 8): Semilobar holoprosencephaly (ORPHA:220386, occasional); Midline interhemispheric variant of holoprosencephaly (ORPHA:93926, occasional); Lobar holoprosencephaly (ORPHA:93924, occasional); 1 more
- FGFR1 (fibroblast growth factor receptor 1): Semilobar holoprosencephaly (ORPHA:220386, occasional); Lobar holoprosencephaly (ORPHA:93924, occasional)
- FOXH1 (forkhead box H1): Semilobar holoprosencephaly (ORPHA:220386, occasional); Midline interhemispheric variant of holoprosencephaly (ORPHA:93926, occasional); Lobar holoprosencephaly (ORPHA:93924, occasional); 1 more
- GAS1 (growth arrest specific 1): Semilobar holoprosencephaly (ORPHA:220386, occasional); Midline interhemispheric variant of holoprosencephaly (ORPHA:93926, occasional); Lobar holoprosencephaly (ORPHA:93924, occasional); 1 more
- GLI2 (GLI family zinc finger 2): Semilobar holoprosencephaly (ORPHA:220386, occasional); Midline interhemispheric variant of holoprosencephaly (ORPHA:93926, occasional); Lobar holoprosencephaly (ORPHA:93924, occasional); 1 more
- LMX1B (LIM homeobox transcription factor 1 beta): Nail-patella syndrome (ORPHA:2614, frequent)
- MYH3 (myosin heavy chain 3): Autosomal recessive multiple pterygium syndrome (ORPHA:2990, occasional)
- NODAL (nodal growth differentiation factor): Semilobar holoprosencephaly (ORPHA:220386, occasional); Midline interhemispheric variant of holoprosencephaly (ORPHA:93926, occasional); Lobar holoprosencephaly (ORPHA:93924, occasional); 1 more
- PIGT (phosphatidylinositol glycan anchor biosynthesis class T): Intellectual disability-seizures-hypophosphatasia-ophthalmic-skeletal anomalies syndrome (ORPHA:369837, occasional)
- PLCH1 (phospholipase C eta 1): Alobar holoprosencephaly (ORPHA:93925, occasional)
- PTCH1 (patched 1): Semilobar holoprosencephaly (ORPHA:220386, occasional); Midline interhemispheric variant of holoprosencephaly (ORPHA:93926, occasional); Lobar holoprosencephaly (ORPHA:93924, occasional); 1 more
- SHH (sonic hedgehog signaling molecule): Semilobar holoprosencephaly (ORPHA:220386, occasional); Midline interhemispheric variant of holoprosencephaly (ORPHA:93926, occasional); Lobar holoprosencephaly (ORPHA:93924, occasional); 1 more
- SIX3 (SIX homeobox 3): Semilobar holoprosencephaly (ORPHA:220386, occasional); Midline interhemispheric variant of holoprosencephaly (ORPHA:93926, occasional); Lobar holoprosencephaly (ORPHA:93924, occasional); 1 more
- SMC1A (structural maintenance of chromosomes 1A): Semilobar holoprosencephaly (ORPHA:220386, occasional)
- STAG2 (STAG2 cohesin complex component): Semilobar holoprosencephaly (ORPHA:220386, occasional); Alobar holoprosencephaly (ORPHA:93925, occasional)
- STIL (STIL centriolar assembly protein): Semilobar holoprosencephaly (ORPHA:220386, occasional); Midline interhemispheric variant of holoprosencephaly (ORPHA:93926, occasional); Lobar holoprosencephaly (ORPHA:93924, occasional); 1 more
- TGIF1 (TGFB induced factor homeobox 1): Semilobar holoprosencephaly (ORPHA:220386, occasional); Midline interhemispheric variant of holoprosencephaly (ORPHA:93926, occasional); Lobar holoprosencephaly (ORPHA:93924, occasional); 1 more
- ZIC2 (Zic family zinc finger 2): Semilobar holoprosencephaly (ORPHA:220386, occasional); Midline interhemispheric variant of holoprosencephaly (ORPHA:93926, occasional); Lobar holoprosencephaly (ORPHA:93924, occasional); 1 more

Phenotype: Abnormal gastrointestinal tract morphology
Abnormal structure of the gastrointestinal tract.
Identifier: HP:0012718
Synonyms: Abnormal shape of the digestive system; Morphological abnormality of the gastrointestinal tract; Morphological abnormality of the GI tract; Morphological anomaly of the digestive system
Parent terms: is a Abnormality of the gastrointestinal tract; is a Abnormal digestive system morphology
Child terms with annotated genes: Abnormal esophagus morphology (249); Abnormal intestine morphology (800); Abnormal stomach morphology (288); Gastrointestinal atresia (98); Abnormal gastrointestinal vascular morphology (8); Anorectal anomaly (177); Gastrointestinal eosinophilia (20); Gastrointestinal ulcer (50)
